Factor: Y22D7AL.16 (C2H2-type domain-containing protein)
Species: Caenorhabditis elegans
Database: GTRD 18.06
Method: at least one ChIP-seq meta-cluster of the factor in the promoter, -1000 to +100 bp from the transcription start site

Bound genes (76):
T21B4.18, F22G12.t1, F55A11.10, F28H6.7, B0334.12, D1046.11, D1046.t1, F52H2.10, ftt-2, C37A2.t1, W03G11.t1, F15G9.t1, sre-23, Y43F8C.22, F28H6.t1, twk-5, R11.t1, gcy-33, F57F5.7, F32E10.10, T13C5.6, C27H5.9, rpl-3, F55A11.13, F41D9.t3,
T07H6.t2, C04A11.t1, spcs-3, C27H6.5, R11.t3, mlcd-1, ears-2, mom-1, W03C9.9, uncp-18, F55A11.11, T19B4.8, T27A3.9, ZK994.7, lev-9, F52H2.t2, mrps-28, T06C12.16, C14F11.14, C33G3.t2, cpr-9, K11H3.9, T21B4.t1, K12H4.5, D1046.6,
ZK265.10, F57F5.t1, C10C6.8, F15G9.t2, T27A3.12, 21ur-13979, H09I01.2, R11.t2, K11H3.11, ZK484.10, H09I01.4, F28H6.9, C33G3.12, C51F7.4, T19B4.9, F52D10.12, F52D10.7, idhg-1, C04G6.12, T21B4.19, F15G9.8, C51F7.3, sms-3, ZK484.9, K11H3.t2,
ZK994.t2
